Compound: RO1155697-000
Species: Homo sapiens
Database: Probes & Drugs

Targets (23):
- ACAD11 (acyl-CoA dehydrogenase family member 11): inhibitor; biochemical pActivity 5.89
- ACVR1B (activin A receptor type 1B): inhibitor; biochemical pActivity 6.15
- AGK (acylglycerol kinase): inhibitor; biochemical pActivity 5.79
- BUB1 (BUB1 mitotic checkpoint serine/threonine kinase): inhibitor; biochemical pActivity 5.71
- CAMK4 (calcium/calmodulin dependent protein kinase IV): inhibitor; biochemical pActivity 5.81
- CSNK1A1 (casein kinase 1 alpha 1): inhibitor; biochemical pActivity 6.18
- CSNK1D (casein kinase 1 delta): inhibitor; biochemical pActivity 8.08
- CSNK1E (casein kinase 1 epsilon): inhibitor; biochemical pActivity 7.28
- DDR1 (discoidin domain receptor tyrosine kinase 1): inhibitor; biochemical pActivity 5.99
- DDR2 (discoidin domain receptor tyrosine kinase 2): inhibitor; biochemical pActivity 6.05
- MAPK10 (mitogen-activated protein kinase 10): inhibitor; biochemical pActivity 6.06
- MAPK14 (mitogen-activated protein kinase 14): inhibitor; biochemical pActivity 6.35
- MAPK8 (mitogen-activated protein kinase 8): inhibitor; biochemical pActivity 5.75
- MAPK9 (mitogen-activated protein kinase 9): inhibitor; biochemical pActivity 6.43
- NQO1 (NAD(P)H quinone dehydrogenase 1): inhibitor; biochemical pActivity 5.8
- PIM2 (Pim-2 proto-oncogene, serine/threonine kinase): inhibitor; biochemical pActivity 5.97
- PKN3 (protein kinase N3): inhibitor; biochemical pActivity 7.51
- PRKD2 (protein kinase D2): inhibitor; biochemical pActivity 6.02
- RIPK2 (receptor interacting serine/threonine kinase 2): inhibitor; biochemical pActivity 6.08
- TAOK1 (TAO kinase 1): inhibitor; biochemical pActivity 5.94
- TGFBR1 (transforming growth factor beta receptor 1): inhibitor; biochemical pActivity 5.71
- ULK1 (unc-51 like autophagy activating kinase 1): inhibitor; biochemical pActivity 5.82
- WALK: biochemical pActivity 4.03
